Organism: Rattus norvegicus
Source: miRDB v6.0
Method: targets predicted by MirTarget, scored from 50 to 100; a score above 80 is most likely real

Predicted targets, score 80 to 90 (52):
- Acot8 (acyl-CoA thioesterase 8)
- Amhr2 (anti-Mullerian hormone receptor type 2)
- Armh4 (armadillo-like helical domain containing 4)
- Bicd1 (BICD cargo adaptor 1)
- Cask (calcium/calmodulin dependent serine protein kinase)
- Chchd3 (coiled-coil-helix-coiled-coil-helix domain containing 3)
- Cldn19 (claudin 19)
- Clic5 (CLIC family member 5)
- Cpeb4 (cytoplasmic polyadenylation element binding protein 4)
- Ddx6 (DEAD-box helicase 6)
- Foxb1 (forkhead box B1)
- G2e3 (G2/M-phase specific E3 ubiquitin protein ligase)
- Gata6 (GATA binding protein 6)
- Gcg (glucagon)
- Gpr15 (G protein-coupled receptor 15)
- Igfbp2 (insulin-like growth factor binding protein 2)
- Lin54 (lin-54 DREAM MuvB core complex component)
- Lmo4 (LIM domain only 4)
- Mafg (MAF bZIP transcription factor G)
- Map1b (microtubule-associated protein 1B)
- Mapk8 (mitogen-activated protein kinase 8)
- Mip (major intrinsic protein of lens fiber)
- Nptx1 (neuronal pentraxin 1)
- Nrxn1 (neurexin 1)
- Ntrk2 (neurotrophic receptor tyrosine kinase 2)
- Nvl (nuclear VCP-like)
- Ovol2 (ovo-like zinc finger 2)
- Papolg (poly(A) polymerase gamma)
- Pcdh20 (protocadherin 20)
- Pcdhb9 (protocadherin beta 9)
- Pds5b (PDS5 cohesin associated factor B)
- Pou3f2 (POU class 3 homeobox 2)
- Ppp1r10 (protein phosphatase 1, regulatory subunit 10)
- Ppp4r2 (protein phosphatase 4, regulatory subunit 2)
- Prima1 (proline rich membrane anchor 1)
- Rad51c (RAD51 paralog C)
- Rbm20 (RNA binding motif protein 20)
- Serpine1 (serpin family E member 1)
- Six4 (SIX homeobox 4)
- Slc24a2 (solute carrier family 24 member 2)
- Slc8a1 (solute carrier family 8 member A1)
- Smarca1 (SNF2 related chromatin remodeling ATPase 1)
- Sowahd (sosondowah ankyrin repeat domain family member D)
- Tafa5 (TAFA chemokine like family member 5)
- Tbl1x (transducin (beta)-like 1 X-linked)
- Tmem68 (transmembrane protein 68)
- Trat1 (T cell receptor associated transmembrane adaptor 1)
- Tspan2 (tetraspanin 2)
- Tyw5 (tRNA-yW synthesizing protein 5)
- Ube2d2 (ubiquitin-conjugating enzyme E2D 2)
- Zdhhc3 (zDHHC palmitoyltransferase 3)
- Zfp503 (zinc finger protein 503)

Predicted targets, score 90 to 100 (19):
- Adam10 (ADAM metallopeptidase domain 10)
- Akap6 (A-kinase anchoring protein 6)
- Arid3a (AT-rich interaction domain 3A)
- Ash1l (ASH1 like histone lysine methyltransferase)
- Cers4 (ceramide synthase 4)
- Cnot1 (CCR4-NOT transcription complex, subunit 1)
- Crispld1 (cysteine-rich secretory protein LCCL domain containing 1)
- Dio2 (iodothyronine deiodinase 2)
- Fancl (FA complementation group L)
- Fbxo11 (F-box protein 11)
- Iqsec3 (IQ motif and Sec7 domain ArfGEF 3)
- Lrrtm2 (leucine rich repeat transmembrane neuronal 2)
- Nova1 (NOVA alternative splicing regulator 1)
- Oprk1 (opioid receptor, kappa 1)
- Plp1 (proteolipid protein 1)
- Sostdc1 (sclerostin domain containing 1)
- Tagln (transgelin)
- Tmem47 (transmembrane protein 47)
- Zbtb20 (zinc finger and BTB domain containing 20)

microRNA: rno-miR-130b-5p
